Organism: Homo sapiens
Source: CellMarker 2.0
Tissue: Subcutaneous adipose tissue
Condition: normal

Marker genes (2):
- CD14 (CD14 molecule): experiment (PMID 20531347)
- PTPRC (protein tyrosine phosphatase receptor type C): reported as CD45; experiment (PMID 20531347)

Cell type: Monocyte, Subcutaneous adipose tissue
Cell Ontology: CL:0000576
Papers: Dietary intervention-induced weight loss decreases macrophage content in adipose tissue of obese women. International journal of obesity (2005) 2010 (PMID 20531347)
